Organism: Rattus norvegicus
Source: Gene Ontology annotations
Aspect: biological process
Evidence codes: ISO sequence orthology

Genes annotated directly (1):
- Six3 (SIX homeobox 3): involved in, ISO

Further genes annotated to more specific terms (3):
Wnt8a Nodal Fgf10

GO term: proximal/distal axis specification
The establishment, maintenance and elaboration of the proximal/distal axis. The proximal/distal axis is defined by a line that runs from main body (proximal end) of an organism outward (distal end).
Identifier: GO:0009946
Synonyms: proximodistal axis specification
Parent terms: is a axis specification; part of proximal/distal pattern formation
Child terms with annotated genes: polarity specification of proximal/distal axis (2); lung proximal/distal axis specification (1)
